Gene list: Pyrimidine catabolism
Species: Homo sapiens
Database: Harmonizome dataset Reactome Pathways 2014
Link: http://www.reactome.org/PathwayBrowser/#/R-HSA-73621
Set type: pathway

Genes (12):
TYMP, UPB1, DPYD, AGXT2, NT5M, NT5E, NT5C1A, UPP2, DPYS, UPP1, NT5C, NT5C3A
